Organism: Homo sapiens
Source: miEAA, GO Annotations indirect mature

microRNAs (54):
hsa-miR-5089-5p hsa-miR-6849-3p hsa-miR-135b-3p hsa-miR-214-3p hsa-miR-302e hsa-miR-590-3p hsa-miR-6508-3p hsa-miR-302b-3p hsa-miR-4735-5p hsa-miR-98-5p hsa-miR-372-3p hsa-miR-106a-5p hsa-miR-302a-3p hsa-miR-6506-5p hsa-miR-20b-5p hsa-miR-520a-3p hsa-miR-195-5p hsa-miR-6853-5p hsa-miR-512-3p hsa-miR-4438 hsa-let-7f-5p hsa-miR-619-5p hsa-miR-302c-3p hsa-miR-520g-3p hsa-miR-4775
hsa-miR-17-5p hsa-miR-146a-5p hsa-miR-4640-5p hsa-miR-520d-3p hsa-let-7g-3p hsa-miR-186-3p hsa-miR-6504-3p hsa-miR-6512-3p hsa-miR-4726-5p hsa-miR-520c-3p hsa-miR-5589-5p hsa-miR-106b-5p hsa-miR-373-3p hsa-miR-4731-5p hsa-miR-6807-5p hsa-miR-26b-5p hsa-miR-302d-3p hsa-miR-125a-5p hsa-miR-519d-3p hsa-miR-520e-3p hsa-miR-24-3p hsa-miR-93-5p hsa-miR-7151-3p hsa-miR-526b-3p hsa-miR-223-3p
hsa-miR-6720-5p hsa-miR-20a-5p hsa-miR-520h hsa-miR-520b-3p

microRNA set: CCR1 chemokine receptor binding (GO:0031726)
